# Spontaneous Hematomas

Organism: Homo sapiens
Source: Harmonizome dataset DisGeNET Gene-Disease Associations
Set type: disease
Association: gene-disease associations curated from genetic association studies
Measurement: genetic association by data aggregation from genome-wide association and other genetic association studies

Spontaneous development of hematomas (hematoma) or bruises without significant trauma. (Human Phenotype Ontology, HP_0007420)

Genes (26):
ENG, WAS, MT-CO2, CD109, GDF2, MT-ND4, PRKACG, ITGB3, ACVRL1, MT-CO1, GP9, F13A1, GP1BA, MT-ND6, F10, MT-ND5, MT-CO3, MT-ND1, ATP7A, ITGA2, SMAD4, GP1BB, ITGA2B, F13B, WIPF1,
COG8

Link: https://www.disgenet.org/browser/0/1/0/C1697453
